Phenotype: decreased retina cone cell number
Species: Mus musculus
Database: Mouse Genome Informatics, Mammalian Phenotype annotations of single-gene genotypes
Description: reduced number of one of the photoreceptor cell types in the retina, in which the photopigment is in invaginations of the cell membrane of the outer segment
Identifier: MP:0008446
Synonyms: decreased number of retinal cone cells; decreased retinal cone cell number; reduced retina cone cell number; reduced retinal cone cell number
Parent terms: is a abnormal retina cone cell morphology; is a decreased retina photoreceptor cell number
Child terms with annotated genes: absent retina cone cells (3)

Genes whose perturbation gives this phenotype (35):
- Otx2 (orthodenticle homeobox 2): Otx2<tm12.1Asim>/Otx2<tm12.1Asim> PMID:24234651; Otx2<tm12.1Asim>/Otx2<+> PMID:24234651; Otx2<tm11Asim>/Otx2<+> PMID:24234651
- Rp2 (retinitis pigmentosa 2 homolog): Rp2<tm1.2Asw>/Rp2<tm1.2Asw> PMID:23745007; Rp2<tm1.2Asw>/Y PMID:23745007
- Mef2d (myocyte enhancer factor 2D): Mef2d<tm1.2Tfur>/Mef2d<tm1.2Tfur> PMID:25757744
- Impg2 (interphotoreceptor matrix proteoglycan 2): Impg2<em1Xjz>/Impg2<em1Xjz> PMID:32242237
- Crx (cone-rod homeobox): Crx<tm1.1Smgc>/Crx<+> PMID:24516401
- Asrgl1 (asparaginase like 1): Asrgl1<em1Xjz>/Asrgl1<em1Xjz> PMID:35118070
- Pde6c (phosphodiesterase 6C, cGMP specific, cone, alpha prime): Pde6c<cpfl1>/Pde6c<cpfl1> PMID:11853768; Pde6c<cpfl1>/Pde6c<cpfl1> PMID:19887631
- Cx3cr1 (C-X3-C motif chemokine receptor 1): Cx3cr1<tm1Litt>/Cx3cr1<tm1Litt> PMID:29669747
- Aipl1 (aryl hydrocarbon receptor-interacting protein-like 1): Aipl1<tm1Mad>/Aipl1<tm1Mad> PMID:15582159
- Rpgr (retinitis pigmentosa GTPase regulator): Rpgr<tm1Wbrg>/Rpgr<tm1Wbrg> PMID:20007830
- Pde6d (phosphodiesterase 6D, cGMP-specific, rod, delta): Pde6d<tm1.1Wbae>/Pde6d<tm1.1Wbae> PMID:17496142
- Mirc35hg (microRNA cluster 35, host gene): Mirc35hg<Gt(D016D06)Wrst>/Mirc35hg<Gt(D016D06)Wrst> PMID:23341629
- Stra6 (stimulated by retinoic acid gene 6): Stra6<tm1Nbg>/Stra6<tm1Nbg> PMID:22467576; Stra6<tm1.1Jvli>/Stra6<tm1.1Jvli> PMID:24852372
- Syne2 (spectrin repeat containing, nuclear envelope 2): Syne2<cpfl8>/Syne2<cpfl8> PMID:26066746
- Bbs2 (Bardet-Biedl syndrome 2): Bbs2<tm1.1Huss>/Bbs2<tm1.1Huss> PMID:32620959
- Chd7 (chromodomain helicase DNA binding protein 7): Chd7<Gt(S20-7E1)Sor>/Chd7<+> PMID:36343670
- C1qtnf5 (C1q and tumor necrosis factor related protein 5): C1qtnf5<tm1.1Itl>/C1qtnf5<+> PMID:21349921
- Gucy2e (guanylate cyclase 2e): Gucy2e<tm1Gar>/Gucy2e<tm1Gar> PMID:10407028
- Ppt1 (palmitoyl-protein thioesterase 1): Ppt1<tm1Hof>/Ppt1<tm1Hof> PMID:31578378
- Rtbdn (retbindin): Rtbdn<tm1.1Itl>/Rtbdn<tm1.1Itl> PMID:29079576; Rtbdn<tm1.1Itl>/Rtbdn<+> PMID:29079576
- Nxnl2 (nucleoredoxin-like 2): Nxnl2<tm1.2Tlev>/Nxnl2<tm1.2Tlev> PMID:22343139
- Mir124a-1 (microRNA 124a-1): A930011O12Rik/Mir124a-1<tm1Tfur>/A930011O12Rik/Mir124a-1<tm1Tfur> PMID:21857657
- Nxnl1 (nucleoredoxin-like 1): Nxnl1<tm1.2Tlev>/Nxnl1<tm1.2Tlev> PMID:20139892
- Tlcd3b (TLC domain containing 3B): Tlcd3b<em1(IMPC)Bay>/Tlcd3b<em1(IMPC)Bay> PMID:33077892
- Cngb3 (cyclic nucleotide gated channel beta 3): Cngb3<tm1Dgen>/Cngb3<tm1Dgen> PMID:19767295; Cngb3<cpfl10>/Cngb3<cpfl10> PMID:30592498
- Clcc1 (chloride channel CLIC-like 1): Clcc1<tm1b(KOMP)Mbp>/Clcc1<+> PMID:30157172
- Rs1 (retinoschisis (X-linked, juvenile) 1 (human)): Rs1<tm1Web>/Y PMID:11983912
- Usp45 (ubiquitin specific petidase 45): Usp45<em1Qzha>/Usp45<em1Qzha> PMID:30573563
- conls: conls/conls
- Yap1 (yes-associated protein 1): Yap1<tm1.1Hmc>/Yap1<+> PMID:32801350
- Mir124a-1hg (Mir124-1 host gene (non-protein coding)): Mir124a-1hg<tm1Tfur>/Mir124a-1hg<tm1Tfur> PMID:21857657
- Epg5 (ectopic P-granules 5 autophagy tethering factor): Epg5<tm1Ygz>/Epg5<tm1Ygz> PMID:27715390
- Guca1a (guanylate cyclase activator 1a (retina)): Guca1a<tm1.1Hunt>/Guca1a<+> PMID:21464903; Guca1a<tm1.1Hunt>/Guca1a<tm1.1Hunt> PMID:21464903
- Sdccag8 (serologically defined colon cancer antigen 8): Sdccag8<Gt(OST40418)Lex>/Sdccag8<Gt(OST40418)Lex> PMID:24722439
- Cacna1f (calcium channel, voltage-dependent, alpha 1F subunit): Cacna1f<nob9>/Cacna1f<nob9> PMID:30445045; Cacna1f<nob9>/Y PMID:30445045

Further genes annotated to more specific terms (3):
Mitf, Bsg, Prph2
